Disease: arrhythmogenic right ventricular dysplasia 1
Species: Homo sapiens
Database: Alliance of Genome Resources disease annotations
Description: An arrhythmogenic right ventricular dysplasia that has material basis in heterozygous mutation in the TGFB3 gene on chromosome 14q24.
Identifier: DOID:0110070
Synonyms: ARRHYTHMOGENIC RIGHT VENTRICULAR CARDIOMYOPATHY 1; ARRHYTHMOGENIC RIGHT VENTRICULAR CARDIOMYOPATHY, TYPE 1; ARVC1; ARVD1; familial arrhythmogenic right ventricular dysplasia 1
Parent terms: is a arrhythmogenic right ventricular cardiomyopathy; is a autosomal dominant disease
Evidence codes: IAGP association of genotype and phenotype

Associated genes (1):
- TGFB3 (transforming growth factor beta 3): implicated, IAGP
